# Eye Injuries

Organism: Mus musculus
Source: Rat Genome Database disease ontology annotations
Evidence codes: IMP mutant phenotype; ISO sequence orthology

Damage or trauma inflicted to the eye by external means. The concept includes both surface injuries and intraocular injuries.

Genes annotated directly (5):
- Pparg (peroxisome proliferator activated receptor gamma): treatment, IMP PMID:18658087
- Fgf2 (fibroblast growth factor 2): IMP PMID:15273655; ISO PMID:15273655
- Mir96 (microRNA 96): ISO from CTD PMID:27208084
- Mir182 (microRNA 182): ISO from CTD PMID:27208084
- Mir183 (microRNA 183): ISO from CTD PMID:27208084

Further genes annotated to more specific terms (7):
Aldh3a1, Ifng, Il10, Il1b, Neo1, Rgma, Trp63

Identifier: DOID:9006447
Synonyms: Eye Injury
Parent terms: is a eye disease; is a Facial Injuries
Child terms with annotated genes: Eye Burns (3); Penetrating Eye Injuries (3); Corneal Injuries (3)
